Transcription factor: GLYR1 (glyoxylate reductase 1 homolog)
Species: Homo sapiens
Database: ChEA3 tissue library, heart
Content: genes co-expressed with the factor in samples of this tissue

Co-expressed genes (300):
DNAJC11, PACSIN2, SLC35A4, UBE2G2, EIF2B5, MAPKAP1, HARS2, GORASP1, DCAF8, PPP5C, DENND4B, ARHGAP17, NAXD, SPG7, GSK3A, GPKOW, DLST, SMG5, INTS11, NOP9, ACAD9, VPS39, SSU72, CHMP7, PSMC3,
IGHMBP2, PMPCA, KCTD2, DHX16, ARAF, YWHAG, BAG6, PPIL2, PPP2R5D, RAB7A, SAMM50, TMX2, MED25, PLXNB1, BCS1L, TMEM127, BCL2L2, ACTR1B, IDH3G, PHF2, ASCC2, DELE1, ELAC2, RAB5B, FIZ1,
TATDN2, LSM14B, OXA1L, ADIPOR2, DMAC2, PIGT, FOXO4, RGL2, EPN2, MED24, ANAPC2, ZHX2, ZDHHC3, URGCP, SNX1, CCDC97, IVD, RNF31, DHPS, ABR, MCRS1, PSMD13, PEX19, HSD17B4, ILRUN,
THRA, UBAP1, VDAC1, BABAM2, CTBP1, MAP2K7, ARHGEF17, PPP1R11, ERCC1, ACAD8, DUSP22, PSMC5, CARS2, NDUFS2, UBN1, SMPD4, TRIM68, ACTR1A, WRAP73, CYREN, HNRNPH2, FASTKD5, MRPL38, MBD1, MLX,
ZER1, SRF, MRPL37, BAP1, DNAJA3, CMTR1, CLPTM1, MRPS18A, NKIRAS2, DYNLL2, PPIL1, ERAL1, MRPS27, HNRNPUL2, COPS5, SART1, TAF7, SNN, POMGNT2, EPS15L1, CNBP, TMEM203, SLC38A7, FHIP1B, PEX5,
RANBP10, PARL, PRPF6, ULK3, RBM22, ECHS1, TBC1D25, UBL7, METAP1D, CDK11B, TNIP1, HSPA9, SUMO3, TBC1D17, MEF2D, DNM2, PDHB, JUP, TMEM109, MDH2, RPRD1B, SUPT7L, NSUN2, PFDN1, TARS2,
SERPINB6, NFE2L1, RSAD1, PRKACA, TMEM201, COG4, TRUB2, AP3S2, CPSF7, PITHD1, TOB2, MUL1, LPCAT3, BABAM1, ADD1, CDC37, EEFSEC, MAP2K5, EXOC3, CYTH1, SNAPIN, DDX1, PAF1, TRAP1, XTBD1,
TMEM94, COQ8B, MPV17, FXN, PEBP1, USF2, POLR3E, EIF3K, THAP4, M6PR, DNPEP, RNF5, CLUH, FAM234A, TTC38, BLCAP, CHMP2A, HADHA, SZRD1, GDI1, POLD2, KIFBP, ZNF768, CD99L2, ATP5MC2,
USP4, BCKDK, ERCC3, LAMTOR1, PSMA3, PACS2, ARMH3, MIGA2, COPS7A, ZDHHC5, PLPBP, TSPAN31, ISCA1, REXO1, PABIR1, ST3GAL3, R3HCC1, PPP2CA, IPO13, PCCB, NPLOC4, MRPL16, PREB, UCKL1, TAF4,
MBD6, NDUFA10, HIBADH, HAX1, TBC1D13, CTNNA1, TRIM26, ASPSCR1, RXRB, SLC6A8, ARPIN-AP3S2, CAPNS1, ADCK1, SPATA2, MRFAP1, DRC4, PPIF, WDR59, KIAA0319L, PCMT1, TOMM40L, YJU2B, TIMM23, GIGYF1, DYNLRB1,
EMC6, ANKS1A, FOXJ2, VTI1B, TSPYL4, CUL4A, SYPL1, MRPL45, NUDT16, AIMP2, NRDC, MYO1C, MRPL20, PDHA1, SNRPC, HSD17B10, TBCD, COQ4, SEC24C, RRAGA, ECI2, GNPAT, BCL7B, FAHD2A, EWSR1,
LRCH4, ZNF865, MRPL15, FBXW4, SRRD, GRPEL1, RAB11B, EIF3G, TSPYL1, MAN2C1, FXR2, AKT2, MRPS18B, ACOT8, SRP68, VPS26B, SMYD5, COX10, NAA20, BSG, OSGEP, SIRT3, ARHGEF10L, BTRC, APH1A
